# ten1

Organism: Danio rerio
Source: FishEnrichr library GO Molecular Function 2018
Set type: genes annotated to a Gene Ontology molecular function

Genes (15):
pitx2 her2 pparda stn1 hes3 her1 si:dkey-111k8 si:ch73-266f23 her5 taf2 pitx3 zgc:112977 pitx1 LOC100538196 her4.1
